# hemorrhage

Organism: Mus musculus (genes given as human orthologs)
Source: Harmonizome dataset MPO Gene-Phenotype Associations
Set type: phenotype
Association: gene-phenotype associations from phenotyping studies of knockout mice
Measurement: association by various assays depending on phenotype

loss of blood from the vascular compartment to the exterior or into nonvascular body space as a result of rupture or severance of the blood vessels (Mammalian Phenotype Ontology, MP_0001914)

Genes (431):
LUM ATP7A KMT2A HHAT PLCG2 CTNNB1 OED MEIS1 TP63 ITGB1 ZIC2 TULP3 MAP3K8 KLKB1 PLAT KIFAP3 MRTFB NOTCH2 MAP3K7 TLL1 G6PD NEDD4 PROS1 PGLYRP3 AQP3
KDM2B ZNF385A HNRNPD MEN1 MGP ULK4 EP300 PDGFRB GNE SS18 ABCA3 MAP2K4 MMP10 DDX55 TGFB1 TWSG1 COL1A2 MUS81 NF1 TNNT3 FOXP3 FFAR2 SYK CBFB NOS3
ITGB8 ROCK2 TSPAN12 HSPG2 PTGER4 EPCAM ERG TEK NTRK3 AP1M1 RASIP1 GATA4 SUCO MMUT ZFAND5 GRIP1 TIMP1 SPTBN1 HAND1 ZEB1 CEP41 SCG5 HDAC7 HYDIN ZFPM2
CYP19A1 RUNX1 TGFBR2 TBK1 CASP9 MBD4 CAPNS1 INPP5D LMF1 RELB FAIM CREBBP F2 PGLYRP4 NDUFS4 CRK VEGFA CHTOP PRDX6 FZD4 MAN1A2 PLOD1 COL4A3 FOXF1 POR
IKBKG STIM1 ATOX1 SOS1 ADGRG6 ANP32B RAF1 PTK2 DNMT3B NTF3 CYFIP2 ATP11A PKD2 YBX1 NOG SLC31A1 IL6ST MGRN1 F7 HGF COL18A1 F13A1 JARID2 LRP1 FGL2
MECOM AMHR2 MYD88 AP3B1 VEZF1 C1GALT1C1 TDG SERPINC1 CASP8 USP3 BIRC6 RAMP2 TP73 IGF2R SKI VKORC1 ADIPOQ TOM1L2 RTEL1 TMEM98 PMM2 GNA13 TWIST1 MED30 ALKBH1
RASA3 SMAD5 FBLN1 UBE4B TRIM71 CRIM1 BRAF CYCS RECK SHB NEK8 KITLG ADM MUC2 MAFB PTPN11 TAB2 FH FOXS1 OPA1 TBX6 PLPP3 FANCA CDON ESR1
CRHR1 COL4A2 FLT4 CHD7 C1GALT1 TSC2 FBXL5 SELP CLEC1B LAMC1 FOXP1 ACVRL1 CUL7 GLRB CXCL12 ATE1 FLVCR1 MYO18B ITGA2B JAG1 SLC12A2 KL ADAM17 CCM2 FOXM1
HEG1 ADAR TBP RDH10 FGA F5 FBXW7 F3 IFT172 WT1 SLITRK5 GLI3 PGLYRP1 SGPL1 F10 LYZ USP18 VWF IL1RN RHBDF1 E2F5 LLGL1 NLRP6 ACKR3 FRAS1
NME5 FLNA GRHL3 RAPGEF1 WASF2 TNFRSF21 ARF6 ADGRA2 TGFB3 THBS1 LIF PDGFA TTN G3BP1 ANKRD17 RAP1B MGAT2 AMOT TAB1 MSI1 KRT8 RUNDC1 CX3CR1 INHA SLIT3
PSEN2 NFE2 EFEMP2 COL1A1 KIFBP MYCN DNM1L ANXA7 OVOL2 DLL1 KIAA0586 TLR2 FCER1G THBS2 IKBKB PNPLA6 SOCS7 ABCA1 FGG CHRD MTTP CXCR4 SMG1 TBXT TCF21
TBX4 RHEB PSEN1 ARID4A COL4A1 B3GNT6 HSF2 PRDM1 XIAP PKD1 VANGL2 LPAR4 PARVA UBP1 LPAR1 ZFP36L2 DOT1L EPAS1 PLG TFPI AURKB KLF3 RSPO2 NPHS2 KLF2
GTF2IRD1 MAPK7 FGF16 FKBP1A SOX18 GIT1 CCDC134 E2F4 F2R F9 IL18 GTF2I LSR NOTCH1 PKNOX1 LATS2 GLMN NFATC1 COL2A1 PLVAP SP2 GRB2 FBN1 KIDINS220 LPCAT1
FZD5 CCN1 FLRT2 GRIN1 NFE2L2 CXADR FES WNK1 AIP FN1 PGLYRP2 RB1CC1 GATA2 HIF1A PLOD3 HDAC8 ENG CSNK2A1 SUFU PDGFRA GAB1 ADAM19 VIPR1 CCR2 CHD2
FOXC2 TRIM54 PDGFB TP53 IFT122 FSHR JAM3 PIK3CA FERMT3 VHL TGFBR1 EPHA3 ALPL HOPX PKP2 PROC GYS1 ITGA7 RSPO3 NSDHL TLR4 FOXC1 CYP51A1 KIF27 NGFR
FADD MIA3 GFI1B GLRX3 MB FLI1 ITGB3 SMO HSPA5 WNT7B ECSCR S1PR1 ITGA4 TCF7L1 GPR4 LAMA4 ARID1A KLHL21 ABI1 GGCX MGAT1 NR1H3 TIPARP MYO1E TMSB4X
CACNA1C JUP APC IL2 LOX ABCB4 LATS1 PILRA RUNX1T1 TAX1BP1 CFLAR RELA NPRL3 KAT2A NACA DES OSR1 KAT6A INS RAD17 PTPN9 FREM2 APOB SLC23A2 ITGAV
APAF1 TREML1 NR2F2 TIE1 MLST8 PLEC

Link: http://www.informatics.jax.org/searches/Phat.cgi?id=MP:0001914
